branching involved in ureteric bud morphogenesis (GO:0001658)
Rattus norvegicus, miEAA, GO Annotations indirect mature

microRNAs (10):
rno-miR-29a-3p, rno-miR-18a-5p, rno-miR-146a-5p, rno-miR-1-3p, rno-miR-200a-3p, rno-miR-16-5p, rno-let-7a-5p, rno-miR-34a-5p, rno-miR-15b-5p, rno-miR-101a-3p
